GO term: heart induction
Species: Xenopus laevis
Database: Gene Ontology annotations
Description: The close range interaction between mesoderm and endoderm or ectoderm that causes cells to change their fates and specify the development of the heart.
Identifier: GO:0003129
Parent terms: is a organ induction; is a regulation of heart morphogenesis
Regulates: positively regulates heart field specification
Aspect: biological process
Evidence codes: IMP mutant phenotype

Shown not to apply (1):
- wnt11b.L (wingless-type MMTV integration site family, member 11B L homeolog): acts upstream of or within, IMP PMID:11159911
